# ACPL2

Organism: Homo sapiens
Source: miEAA, NPInter mature

microRNAs (44):
hsa-miR-520h, hsa-miR-512-3p, hsa-miR-130a-3p, hsa-miR-301a-3p, hsa-miR-301b-3p, hsa-miR-3666, hsa-miR-4295, hsa-miR-545-3p, hsa-miR-520c-3p, hsa-miR-20a-3p, hsa-miR-20b-3p, hsa-miR-520g-3p, hsa-miR-17-3p, hsa-miR-519b-3p, hsa-miR-454-3p, hsa-miR-520b-3p, hsa-miR-520e-3p, hsa-miR-33a-3p, hsa-miR-7-2-3p, hsa-miR-32-3p, hsa-miR-106b-3p, hsa-miR-519a-3p, hsa-miR-302a-3p, hsa-miR-130b-3p, hsa-miR-302b-3p,
hsa-miR-372-3p, hsa-miR-106a-3p, hsa-miR-526b-3p, hsa-miR-93-3p, hsa-miR-302c-3p, hsa-miR-921, hsa-miR-302d-3p, hsa-miR-302e, hsa-miR-519d-3p, hsa-miR-373-3p, hsa-miR-423-3p, hsa-miR-520d-3p, hsa-miR-29b-1-5p, hsa-miR-519c-3p, hsa-miR-298, hsa-miR-1914-3p, hsa-miR-520a-3p, hsa-miR-4272, hsa-miR-1303
